Organism: Macaca mulatta
Source: Gene Ontology annotations
Aspect: cellular component
Evidence codes: IBA biological aspect of ancestor; IEA electronic annotation

Genes annotated directly: part of, IBA (6):
- TUBGCP2 (tubulin gamma complex component 2)
- BLOC1S2 (biogenesis of lysosomal organelles complex 1 subunit 2)
- TUBGCP5 (tubulin gamma complex component 5)
- TUBGCP6 (tubulin gamma complex component 6)
- TUBGCP3 (tubulin gamma complex component 3)
- TUBGCP4 (tubulin gamma complex component 4)

Genes annotated directly: part of, IEA (4):
MARK4, TOPORS, TUBG1, TUBG2

Further genes annotated to more specific terms (3):
NME7, MZT1, CDK5RAP2

GO term: gamma-tubulin complex
A multiprotein complex composed of gamma-tubulin and other non-tubulin proteins. Gamma-tubulin complexes are localized to microtubule organizing centers, and play an important role in the nucleation of microtubules. The number and complexity of non-tubulin proteins associated with these complexes varies between species.
Identifier: GO:0000930
Parent terms: is a protein-containing complex; part of microtubule organizing center
Child terms with annotated genes: gamma-tubulin ring complex (6)
